GO term: positive regulation of fever generation by positive regulation of prostaglandin secretion
Species: Canis lupus familiaris
Database: Gene Ontology annotations
Description: Any process that increases the rate or extent of fever generation via positive regulation of the frequency, rate or extent of the regulated release of a prostaglandin from a cell.
Identifier: GO:0071812
Parent terms: is a positive regulation of fever generation; is a positive regulation of prostaglandin secretion
Aspect: biological process
Evidence codes: IEA electronic annotation

Genes annotated directly (1):
- TNFRSF11A (TNF receptor superfamily member 11a): involved in, IEA
